# acetyl-CoA catabolic process

Organism: Mus musculus
Source: Gene Ontology annotations
Aspect: biological process
Evidence codes: IDA direct assay; IEA electronic annotation; ISO sequence orthology

The chemical reactions and pathways resulting in the breakdown of acetyl-CoA, a derivative of coenzyme A in which the sulfhydryl group is acetylated.

Genes annotated directly (4):
- Acat1 (acetyl-Coenzyme A acetyltransferase 1): involved in, IEA; ISO
- Nme1 (NME/NM23 nucleoside diphosphate kinase 1): involved in, IDA PMID:37672589
- Nudt7 (nudix hydrolase 7): acts upstream of or within, IDA PMID:11415433 | involved in, IDA PMID:18799520; IDA PMID:29378847
- Nudt8 (nudix hydrolase 8): involved in, IDA PMID:31004344

Identifier: GO:0046356
Synonyms: acetyl-CoA breakdown; acetyl-CoA catabolism; acetyl-CoA degradation
Parent terms: is a acetyl-CoA metabolic process; is a sulfur compound catabolic process; is a purine-containing compound catabolic process; is a nucleoside phosphate catabolic process
